# Rfx1 (regulatory factor X, 1 (influences HLA class II expression)) (part 4 of 4)

Organism: Mus musculus
Source: TFLink, small- and large-scale evidence

Targets, continued:
Sestd1, Set, Setd1a, Setd1b, Setd2, Setd3, Setd5, Setd6, Setd7, Setdb2, Setmar, Setx, Sez6, Sez6l, Sez6l2, Sf1, Sf3a1, Sf3a2, Sf3a3, Sf3b1, Sf3b2, Sf3b3, Sf3b4, Sf3b6, Sfi1,
Sfmbt1, Sfpq, Sfr1, Sfrp1, Sfrp2, Sfrp4, Sfrp5, Sfswap, Sft2d1, Sft2d2, Sftpb, Sfxn1, Sfxn2, Sfxn3, Sfxn4, Sfxn5, Sgcd, Sgce, Sgcz, Sgf29, Sgip1, Sgk1, Sgk2, Sgk3, Sgms1,
Sgms2, Sgo1, Sgo2, Sgpl1, Sgpp1, Sgpp2, Sgsh, Sgsm1, Sgsm2, Sgsm3, Sgta, Sgtb, Sh2b1, Sh2b2, Sh2b3, Sh2d1a, Sh2d3c, Sh2d5, Sh2d6, Sh3bgr, Sh3bgrl, Sh3bgrl2, Sh3bgrl3, Sh3bp1, Sh3bp2,
Sh3bp4, Sh3bp5, Sh3bp5l, Sh3d19, Sh3gl1, Sh3gl2, Sh3gl3, Sh3glb1, Sh3glb2, Sh3kbp1, Sh3pxd2b, Sh3rf1, Sh3rf3, Sh3yl1, Shank1, Shank2, Shank3, Sharpin, Shb, Shbg, Shc1, Shc2, Shc3, Shc4, Shcbp1,
Shcbp1l, Shf, Shfl, Shisa2, Shisa3, Shisa4, Shisa5, Shisa7, Shisa8, Shisa9, Shisal1, Shisal2b, Shkbp1, Shld1, Shld2, Shmt1, Shmt2, Shoc2, Shox2, Shpk, Shprh, Shq1, Shroom2, Shroom3, Shroom4,
Siae, Siah1a, Siah1b, Siah2, Sidt1, Sidt2, Sigirr, Siglec15, Siglecl2, Sigmar1, Sik1, Sik2, Sik3, Sike1, Sil1, Simc1, Sin3a, Sin3b, Sinhcaf, Sipa1, Sipa1l1, Sipa1l2, Sipa1l3, Sir2l1, Siral2,
Sirpa, Sirt1, Sirt2, Sirt3, Sirt4, Sirt6, Sirt7, Siva1, Six1, Six2, Six3, Six4, Six5, Six6, Ska1, Ska2, Ska3, Skap1, Skap2, Ski, Skic2, Skic3, Skic8, Skida1, Skil,
Skor1, Skor2, Skp1, Skp2, Sla, Slain1, Slain2, Slbp, Slc10a3, Slc10a4, Slc10a6, Slc10a7, Slc11a1, Slc11a2, Slc12a2, Slc12a3, Slc12a4, Slc12a5, Slc12a6, Slc12a7, Slc12a8, Slc12a9, Slc13a2, Slc13a4, Slc13a5,
Slc14a2, Slc15a1, Slc15a2, Slc15a3, Slc15a4, Slc15a5, Slc16a1, Slc16a10, Slc16a11, Slc16a12, Slc16a13, Slc16a14, Slc16a3, Slc16a4, Slc16a5, Slc16a6, Slc16a7, Slc16a9, Slc17a5, Slc17a6, Slc17a7, Slc17a8, Slc17a9, Slc18a1, Slc18a2,
Slc19a1, Slc19a2, Slc1a1, Slc1a2, Slc1a3, Slc1a4, Slc1a5, Slc1a7, Slc20a1, Slc20a2, Slc22a12, Slc22a15, Slc22a16, Slc22a17, Slc22a21, Slc22a23, Slc22a29, Slc22a4, Slc22a5, Slc22a7, Slc23a1, Slc23a2, Slc23a4, Slc24a1, Slc24a2,
Slc24a3, Slc24a4, Slc24a5, Slc25a1, Slc25a10, Slc25a11, Slc25a12, Slc25a14, Slc25a15, Slc25a16, Slc25a17, Slc25a18, Slc25a19, Slc25a20, Slc25a21, Slc25a22, Slc25a23, Slc25a25, Slc25a26, Slc25a27, Slc25a28, Slc25a29, Slc25a3, Slc25a30, Slc25a31,
Slc25a32, Slc25a35, Slc25a36, Slc25a38, Slc25a39, Slc25a4, Slc25a40, Slc25a42, Slc25a44, Slc25a45, Slc25a46, Slc25a47, Slc25a5, Slc25a51, Slc25a53, Slc26a11, Slc26a2, Slc26a5, Slc26a6, Slc26a7, Slc26a8, Slc27a2, Slc27a3, Slc27a4, Slc28a3,
Slc29a1, Slc29a2, Slc29a3, Slc29a4, Slc2a1, Slc2a13, Slc2a3, Slc2a4, Slc2a5, Slc2a6, Slc2a8, Slc2a9, Slc30a1, Slc30a10, Slc30a2, Slc30a3, Slc30a4, Slc30a5, Slc30a6, Slc30a7, Slc30a8, Slc30a9, Slc31a1, Slc31a2, Slc32a1,
Slc33a1, Slc33a2, Slc34a1, Slc34a3, Slc35a1, Slc35a2, Slc35a3, Slc35a4, Slc35a5, Slc35b1, Slc35b2, Slc35b3, Slc35b4, Slc35c1, Slc35d1, Slc35d2, Slc35d3, Slc35e1, Slc35e2, Slc35e3, Slc35e4, Slc35f1, Slc35f4, Slc35f5, Slc35f6,
Slc35g1, Slc35g2, Slc35g3, Slc35h1, Slc36a1, Slc36a4, Slc37a1, Slc37a2, Slc37a3, Slc37a4, Slc38a1, Slc38a10, Slc38a11, Slc38a12, Slc38a2, Slc38a3, Slc38a4, Slc38a5, Slc38a6, Slc38a7, Slc38a8, Slc38a9, Slc39a1, Slc39a10, Slc39a11,
Slc39a12, Slc39a13, Slc39a14, Slc39a3, Slc39a6, Slc39a7, Slc39a8, Slc39a9, Slc3a2, Slc40a1, Slc41a1, Slc41a2, Slc41a3, Slc43a1, Slc43a2, Slc44a1, Slc44a3, Slc44a4, Slc44a5, Slc45a1, Slc45a2, Slc45a3, Slc45a4, Slc46a1, Slc46a2,
Slc46a3, Slc47a2, Slc48a1, Slc49a3, Slc49a4, Slc4a1, Slc4a10, Slc4a1ap, Slc4a2, Slc4a3, Slc4a4, Slc4a7, Slc4a8, Slc50a1, Slc52a2, Slc52a3, Slc5a1, Slc5a10, Slc5a11, Slc5a12, Slc5a3, Slc5a5, Slc5a6, Slc60a1, Slc60a2a,
Slc60a2b, Slc61a1, Slc66a1, Slc66a2, Slc66a3, Slc67a1, Slc67a2, Slc68a1, Slc68a2, Slc6a13, Slc6a17, Slc6a18, Slc6a19, Slc6a2, Slc6a20b, Slc6a21, Slc6a3, Slc6a4, Slc6a6, Slc6a7, Slc6a8, Slc6a9, Slc71a2, Slc72a1, Slc75a1,
Slc7a1, Slc7a10, Slc7a11, Slc7a14, Slc7a2, Slc7a3, Slc7a4, Slc7a5, Slc7a6, Slc7a6os, Slc7a7, Slc7a8, Slc8a2, Slc8a3, Slc8b1, Slc9a1, Slc9a2, Slc9a3, Slc9a4, Slc9a5, Slc9a6, Slc9a7, Slc9a8, Slc9a9, Slc9d1,
Slco1a6, Slco2a1, Slco2b1, Slco3a1, Slco4a1, Slco4c1, Slco5a1, Slf1, Slf2, Slfn1, Slfn3, Slfn8, Slirp, Slit1, Slit2, Slit3, Slitrk1, Slitrk2, Slitrk3, Slitrk4, Slitrk5, Slitrk6, Slk, Slmap, Sltm,
Slu7, Slx1b, Slx4, Slx4ip, Slx9, Smad1, Smad2, Smad3, Smad4, Smad5, Smad6, Smad7, Smad9, Smap1, Smap2, Smarca1, Smarca4, Smarca5, Smarcad1, Smarcal1, Smarcb1, Smarcc1, Smarcc2, Smarcd1, Smarcd2,
Smarcd3, Smarce1, Smc1a, Smc1b, Smc2, Smc3, Smc4, Smc6, Smchd1, Smcr8, Smdt1, Smg1, Smg5, Smg6, Smg7, Smg8, Smg9, Smim1, Smim10l1, Smim11, Smim12, Smim13, Smim14, Smim17, Smim18,
Smim19, Smim20, Smim22, Smim26, Smim29, Smim30, Smim33, Smim35, Smim45, Smim5, Smim7, Smim8, Smlr1, Smn1, Smndc1, Smo, Smoc1, Smoc2, Smox, Smpd1, Smpd2, Smpd3, Smpd4, Smpd5, Smpdl3b,
Smpx, Sms, Smtn, Smtnl2, Smu1, Smurf1, Smurf2, Smyd3, Smyd4, Smyd5, Snai1, Snai2, Snai3, Snap23, Snap25, Snap29, Snap47, Snap91, Snapc1, Snapc2, Snapc3, Snapc4, Snapc5, Snapin, Snca,
Sncaip, Sncb, Snd1, Snf8, Snhg16, Snip1, Snn, Snph, Snrk, Snrnp200, Snrnp25, Snrnp27, Snrnp35, Snrnp40, Snrnp48, Snrnp70, Snrpa, Snrpa1, Snrpb, Snrpb2, Snrpc, Snrpd1, Snrpd2, Snrpd3, Snrpe,
Snrpf, Snrpg, Snrpn, Snta1, Sntb1, Sntb2, Sntg1, Sntg2, Sntn, Snu13, Snupn, Snurf, Snw1, Snx1, Snx10, Snx11, Snx12, Snx13, Snx14, Snx15, Snx16, Snx17, Snx18, Snx19, Snx2,
Snx21, Snx22, Snx24, Snx25, Snx27, Snx29, Snx3, Snx30, Snx32, Snx4, Snx5, Snx6, Snx7, Snx8, Snx9, Soat1, Soat2, Socs1, Socs2, Socs3, Socs4, Socs5, Socs6, Socs7, Sod1,
Sod2, Sofu1, Sohlh2, Son, Sorbs2, Sorbs3, Sorcs1, Sorcs2, Sorcs3, Sord, Sorl1, Sort1, Sos1, Sos2, Sowaha, Sowahb, Sowahc, Sowahd, Sox1, Sox11, Sox12, Sox17, Sox21, Sox30, Sox4,
Sox5, Sox6, Sox8, Sox9, Sp1, Sp2, Sp3, Sp4, Sp5, Sp7, Sp9, Spa17, Spaar, Spaca4, Spaca6, Spaca7b, Spaca9, Spag1, Spag16, Spag4, Spag5, Spag6, Spag7, Spag8, Spag9,
Sparcl1, Spart, Spata1, Spata13, Spata17, Spata18, Spata2, Spata20, Spata24, Spata25, Spata2l, Spata3, Spata31d1e, Spata32, Spata33, Spata4, Spata45, Spata46, Spata6, Spata6l, Spata7, Spats1, Spats2, Spats2l, Spc24,
Spc25, Spcs1, Spcs2, Spcs3, Spdef, Spdl1, Spdya, Spdye4b, Specc1, Specc1l, Speer2, Speer4a1, Speer4b, Speer4d, Spef1, Spef1l, Spef2, Speg, Spg11, Spg21, Spg7, Sphk1, Sphk2, Sphkap, Spice1,
Spidr, Spin2c, Spin4, Spindoc, Spink10, Spink14, Spink2, Spink8, Spint1, Spire2, Spmap2, Spmap2l, Spmip1, Spmip10, Spmip11, Spmip6, Spmip7, Spmip8, Spns1, Spns3, Spo11, Spocd1, Spock1, Spock2, Spock3,
Spon1, Spon2, Spop, Spopl, Spout1, Spp1, Spp2, Sppl2a, Sppl2b, Sppl3, Spred1, Spred2, Spred3, Spring1, Sprn, Sprtn, Spry1, Spry2, Spry4, Spryd3, Spryd4, Spryd7, Spsb1, Spsb2, Spsb3,
Spsb4, Sptan1, Sptb, Sptbn1, Sptbn2, Sptbn4, Sptlc1, Sptlc2, Sptlc3, Sptssa, Spty2d1, Spz1, Sqle, Sqor, Sqstm1, Sra1, Srarp, Srbd1, Src, Srcap, Srcin1, Srd5a1, Srd5a2, Srd5a3, Srebf1,
Srebf2, Srek1ip1, Srf, Srfbp1, Srgap1, Srgap2, Srgap3, Srgn, Sri, Srl, Srm, Srms, Srp14, Srp19, Srp68, Srp72, Srp9, Srpk1, Srpk2, Srpk3, Srpra, Srprb, Srpx, Srr, Srrd,
Srrm1, Srrm2, Srrm3, Srrm4, Srrt, Srsf1, Srsf10, Srsf11, Srsf2, Srsf3, Srsf4, Srsf5, Srsf6, Srsf7, Srsf9, Ss18, Ss18l1, Ss18l2, Ssb, Ssbp1, Ssbp2, Ssbp3, Ssc4d, Ssh1, Ssh2,
Ssh3, Ssmem1, Ssna1, Sspn, Ssr1, Ssr2, Ssr3, Ssr4, Ssrp1, Sstr1, Sstr2, Sstr3, Ssu72, Ssx2ip, St13, St18, St3gal1, St3gal2, St3gal3, St3gal4, St3gal5, St3gal6, St6gal1, St6gal2, St6galnac2,
St6galnac4, St6galnac5, St6galnac6, St7, St7l, St8sia1, St8sia2, St8sia3, St8sia4, St8sia6, Stab2, Stac, Stac2, Stag1, Stag2, Stag3, Stam, Stam2, Stambpl1, Stap2, Stard10, Stard13, Stard3, Stard3nl, Stard4,
Stard5, Stard6, Stard7, Stard8, Stard9, Stat3, Stat5a, Stat5b, Stau1, Stau2, Stc2, Steap1, Steap2, Steap3, Stil, Stim1, Stim2, Stimate, Stip1, Stk10, Stk11, Stk11ip, Stk16, Stk17b, Stk24,
Stk25, Stk26, Stk3, Stk32a, Stk32b, Stk32c, Stk33, Stk36, Stk38, Stk38l, Stk39, Stk4, Stk40, Stkld1, Stmn1, Stmn2, Stmn4, Stn1, Stom, Stoml1, Stoml2, Ston1, Ston2, Stox1, Stpg1,
Stpg2, Stpg4, Stra6, Strada, Stradb, Strap, Strbp, Strip1, Strip2, Strn, Strn3, Strn4, Stt3a, Stt3b, Stub1, Stum, Stx11, Stx12, Stx16, Stx17, Stx18, Stx19, Stx1a, Stx2, Stx3,
Stx4a, Stx5a, Stx6, Stx7, Stx8, Stxbp1, Stxbp2, Stxbp3, Stxbp4, Stxbp5, Stxbp5l, Stxbp6, Styk1, Styx, Styxl1, Sub1, Sucla2, Suclg1, Suclg2, Sucnr1, Suco, Suds3, Sufu, Sugct, Sugp1,
Sugp2, Sugt1, Sulf1, Sulf2, Sult1d1, Sult2b1, Sult4a1, Sult6b1, Sumf1, Sumf2, Sumo1, Sumo2, Sumo3, Sun1, Sun2, Sun3, Suox, Supt16, Supt20, Supt3, Supt4a, Supt5, Supt6, Supt7l, Supv3l1,
Surf4, Surf6, Susd1, Susd4, Susd5, Susd6, Suv39h1, Suv39h2, Suz12, Sv2a, Sv2b, Sv2c, Svbp, Svil, Svip, Svopl, Swap70, Swi5, Swt1, Syap1, Sybu, Syce1, Syce3, Sycn, Sycp2l,
Syde1, Syde2, Syf2, Sympk, Syn1, Syn2, Syn3, Syncrip, Syndig1, Syndig1l, Syne1, Syne2, Syne3, Syne4, Syngap1, Syngr1, Syngr2, Syngr3, Syngr4, Synj1, Synj2, Synj2bp, Synm, Synpo, Synrg,
Syp, Sypl1, Sypl2, Sys1, Syt1, Syt11, Syt13, Syt14, Syt15, Syt16, Syt2, Syt3, Syt4, Syt5, Syt6, Syt7, Syt8, Syt9, Sytl2, Syvn1, Szrd1, Szt2, Taar2, Tab1, Tab2,
Tab3, Tac1, Tac4, Tacc1, Tacc2, Tacc3, Taco1, Tacr1, Tacr3, Tada1, Tada2a, Tada2b, Tada3, Taf1, Taf10, Taf11, Taf12, Taf13, Taf15, Taf1a, Taf1b, Taf1c, Taf1d, Taf3, Taf4,
Taf4b, Taf5, Taf5l, Taf6, Taf6l, Taf7, Taf7l, Taf7l2, Taf8, Taf9, Taf9b, Tafa2, Tafa3, Tafa5, Tagln, Tagln2, Tagln3, Tal1, Taldo1, Tamalin, Tamm41, Tanc1, Tanc2, Tango2, Tango6,
Tank, Taok1, Taok2, Taok3, Tap1, Tap2, Tapbp, Tapt1, Tarbp2, Tardbp, Tars1, Tars2, Tars3, Tas1r1, Tas2r134, Tas2r139, Tasor, Tasor2, Tasp1, Tat, Tatdn1, Tatdn2, Tatdn3, Tax1bp1, Tax1bp3,
Taz, Tbata, Tbc1d1, Tbc1d10a, Tbc1d10b, Tbc1d10c, Tbc1d12, Tbc1d13, Tbc1d14, Tbc1d15, Tbc1d16, Tbc1d17, Tbc1d19, Tbc1d2, Tbc1d20, Tbc1d21, Tbc1d22a, Tbc1d22b, Tbc1d23, Tbc1d24, Tbc1d2b, Tbc1d31, Tbc1d32, Tbc1d4, Tbc1d5,
Tbc1d7, Tbc1d8, Tbc1d9, Tbc1d9b, Tbca, Tbcb, Tbcc, Tbccd1, Tbcd, Tbce, Tbcel, Tbck, Tbk1, Tbkbp1, Tbl1x, Tbl1xr1, Tbl2, Tbl3, Tbp, Tbpl1, Tbr1, Tbrg1, Tbrg4, Tbx1, Tbx15,
Tbx18, Tbx19, Tbx2, Tbx3, Tbx6, Tbxas1, Tcaf1, Tcaf3, Tcaim, Tcam1, Tcea1, Tcea2, Tceal1, Tceal3, Tceal5, Tceal8, Tceal9, Tceanc, Tceanc2, Tcerg1, Tcf12, Tcf15, Tcf19, Tcf24, Tcf25,
Tcf3, Tcf4, Tcf7l2, Tchp, Tcim, Tcirg1, Tcl1, Tcn2, Tcof1, Tcp1, Tcp11, Tcp11l1, Tcp11l2, Tcstv6a, Tcta, Tcte2, Tctn1, Tctn3, Tdg, Tdh, Tdo2, Tdp1, Tdp2, Tdrd1, Tdrd3,
Tdrd5, Tdrd6, Tdrd7, Tdrd9, Tdrkh, Tdrp, Tead2, Tead3, Tec, Tecpr1, Tecpr2, Tecr, Tecta, Tedc1, Tedc2, Teddm2, Tef, Tefm, Tekt1, Tekt2, Tekt3, Tektl1, Telo2, Ten1, Tenm1,
Tenm2, Tenm3, Tenm4, Tent2, Tent4a, Tent4b, Tent5a, Tent5b, Tent5c, Tent5d, Tepsin, Terb1, Terf1, Terf2, Terf2ip, Tert, Tes, Tesc, Tesk1, Tesk2, Tesmin, Tet1, Tet2, Tet3, Tex10,
Tex12, Tex14, Tex15, Tex2, Tex21, Tex26, Tex261, Tex264, Tex29, Tex30, Tex36, Tex38, Tex47, Tex52, Tex55, Tex9, Tfam, Tfap2c, Tfap2e, Tfap4, Tfb1m, Tfb2m, Tfcp2, Tfcp2l1, Tfdp1,
Tfdp2, Tfe3, Tfeb, Tfec, Tff2, Tff3, Tfg, Tfip11, Tfpi, Tfpt, Tfrc, Tg, Tgds, Tgfa, Tgfb1, Tgfb1i1, Tgfb2, Tgfb3, Tgfbi, Tgfbr1, Tgfbr2, Tgfbr3, Tgfbr3l, Tgfbrap1, Tgif1,
Tgif2, Tgm1, Tgm5, Tgs1, Tgtp1, Tgtp2, Th, Tha1, Thada, Thap1, Thap11, Thap12, Thap2, Thap3, Thap4, Thap7, Thbs1, Thbs3, Them4, Them6, Themis2, Thg1l, Thnsl1, Thnsl2, Thoc1,
Thoc2, Thoc2l, Thoc3, Thoc6, Thoc7, Thop1, Thra, Thrap3, Thrb, Thrsp, Thsd4, Thsd7a, Thsd7b, Thtpa, Thumpd1, Thumpd2, Thumpd3, Thy1, Thyn1, Tia1, Tial1, Tiam1, Tiam2, Ticam1, Ticrr,
Tifa, Tigar, Tigd2, Tigd3, Tigd5, Timcc, Timeless, Timm10, Timm10b, Timm13, Timm17a, Timm17b, Timm21, Timm22, Timm23, Timm29, Timm44, Timm50, Timm8a1, Timm8b, Timm9, Timmdc1, Timp1, Timp2, Timp3,
Timp4, Tinf2, Tiparp, Tipin, Tiprl, Tirap, Tjap1, Tjp1, Tjp2, Tjp3, Tk1, Tk2, Tkt, Tlcd1, Tlcd2, Tlcd3a, Tlcd3b, Tlcd4, Tlcd5, Tle1, Tle2, Tle3, Tle4, Tle6, Tle7,
Tlk1, Tlk2, Tll2, Tln1, Tln2, Tlnrd1, Tlr12, Tlr4, Tlr5, Tlr8, Tlx3, Tm2d1, Tm2d2, Tm2d3, Tm4sf1, Tm4sf4, Tm4sf5, Tm6sf1, Tm7sf2, Tm9sf1, Tm9sf2, Tm9sf4, Tma16, Tma7, Tmbim1,
Tmbim4, Tmbim6, Tmc1, Tmc2, Tmc4, Tmc5, Tmc6, Tmc7, Tmc8, Tmcc1, Tmcc2, Tmcc3, Tmco1, Tmco4, Tmco5a, Tmco6, Tmed1, Tmed10, Tmed2, Tmed3, Tmed4, Tmed5, Tmed7, Tmed8, Tmed9,
Tmeff1, Tmeff2, Tmem101, Tmem102, Tmem106a, Tmem106b, Tmem106c, Tmem107, Tmem108, Tmem109, Tmem11, Tmem114, Tmem115, Tmem116, Tmem117, Tmem120a, Tmem120b, Tmem121, Tmem121b, Tmem123, Tmem126a, Tmem126b, Tmem127, Tmem128, Tmem129,
Tmem130, Tmem131, Tmem131l, Tmem132a, Tmem132b, Tmem132c, Tmem132d, Tmem132e, Tmem135, Tmem138, Tmem140, Tmem143, Tmem147, Tmem14c, Tmem150c, Tmem151a, Tmem154, Tmem158, Tmem160, Tmem161a, Tmem161b, Tmem163, Tmem164, Tmem165, Tmem167,
Tmem167b, Tmem168, Tmem169, Tmem170, Tmem170b, Tmem171, Tmem175, Tmem176a, Tmem176b, Tmem177, Tmem178b, Tmem179, Tmem179b, Tmem18, Tmem182, Tmem183a, Tmem184a, Tmem184b, Tmem184c, Tmem185a, Tmem185b, Tmem186, Tmem19, Tmem190, Tmem191,
Tmem192, Tmem196, Tmem198, Tmem198b, Tmem200c, Tmem201, Tmem203, Tmem204, Tmem205, Tmem208, Tmem209, Tmem210, Tmem212, Tmem213, Tmem214, Tmem215, Tmem216, Tmem217, Tmem218, Tmem219, Tmem220, Tmem221, Tmem222, Tmem223, Tmem225,
Tmem229a, Tmem229b, Tmem230, Tmem231, Tmem232, Tmem234, Tmem235, Tmem237, Tmem238, Tmem240, Tmem242, Tmem243, Tmem245, Tmem247, Tmem248, Tmem25, Tmem256, Tmem258, Tmem259, Tmem260, Tmem263, Tmem265, Tmem266, Tmem267, Tmem268,
Tmem270, Tmem271rt, Tmem274, Tmem278, Tmem33, Tmem35b, Tmem37, Tmem38b, Tmem39a, Tmem39b, Tmem40, Tmem41a, Tmem41b, Tmem42, Tmem43, Tmem44, Tmem45a, Tmem45b, Tmem47, Tmem50a, Tmem50b, Tmem51, Tmem53, Tmem59, Tmem59l,
Tmem60, Tmem62, Tmem63a, Tmem63b, Tmem63c, Tmem64, Tmem65, Tmem67, Tmem68, Tmem69, Tmem70, Tmem74b, Tmem79, Tmem80, Tmem82, Tmem86a, Tmem87a, Tmem87b, Tmem88, Tmem89, Tmem8b, Tmem9, Tmem91, Tmem94, Tmem95,
Tmem97, Tmem98, Tmem9b, Tmf1, Tmie, Tmigd1, Tmod1, Tmod2, Tmod3, Tmod4, Tmpo, Tmppe, Tmprss11c, Tmprss2, Tmprss3, Tmprss4, Tmprss5, Tmprss6, Tmprss7, Tmsb10, Tmt1a, Tmt1a2, Tmtc1, Tmtc2, Tmtc3,
Tmtc4, Tmub1, Tmub2, Tmx1, Tmx2, Tmx3, Tmx4, Tnc, Tnfaip1, Tnfaip2, Tnfaip3, Tnfaip6, Tnfaip8, Tnfaip8l1, Tnfaip8l2, Tnfaip8l3, Tnfrsf11a, Tnfrsf11b, Tnfrsf12a, Tnfrsf13b, Tnfrsf13c, Tnfrsf18, Tnfrsf19, Tnfrsf1a, Tnfrsf21,
Tnfrsf22, Tnfrsf23, Tnfrsf25, Tnfrsf9, Tnfsf10, Tnik, Tnip1, Tnip2, Tnk1, Tnk2, Tnks, Tnks2, Tnn, Tnni2, Tnni3, Tnnt1, Tnnt2, Tnpo1, Tnpo2, Tnpo3, Tnr, Tnrc18, Tnrc6b, Tnrc6c, Tns1,
Tns2, Tns3, Tns4, Tob1, Tob2, Toe1, Togaram1, Togaram2, Tollip, Tom1, Tom1l1, Tom1l2, Tomm20, Tomm22, Tomm34, Tomm40, Tomm40l, Tomm5, Tomm6, Tomm7, Tomm70a, Top1, Top1mt, Top2a, Top2b,
Top3a, Top3b, Top6bl, Topaz1, Topbp1, Topors, Tor1a, Tor1aip1, Tor1aip2, Tor1b, Tor2a, Tor3a, Tox, Tox2, Tox3, Tox4, Tpbg, Tpbgl, Tpcn1, Tpcn2, Tpd52, Tpd52l1, Tpd52l2, Tpgs1, Tpgs2,
Tph2, Tpi1, Tpk1, Tpm1, Tpm2, Tpm3, Tpm4, Tpmt, Tpo, Tpp1, Tpp2, Tppp, Tppp2, Tppp3, Tpr, Tpra1, Tprg1l, Tprkb, Tprn, Tpst1, Tpst2, Tpt1, Tpte, Tpx2, Tra2a,
Tra2b, Trabd, Trabd2b, Trac, Tradd, Traf2, Traf3, Traf3ip2, Traf3ip3, Traf4, Traf5, Traf6, Traf7, Trafd1, Traip, Traj15, Traj34, Traj37, Traj43, Traj52, Traj53, Traj59, Trak1, Trak2, Tram1,
Tram1l1, Trank1, Trap1, Trappc1, Trappc10, Trappc11, Trappc12, Trappc13, Trappc14, Trappc2, Trappc2b, Trappc2l, Trappc3, Trappc3l, Trappc4, Trappc6a, Trappc6b, Trappc8, Trappc9, Trarg1, Trav10n, Trav14n-3, Trbv12-2, Trdmt1, Trdv1,
Trex1, Trex2, Trhde, Triap1, Trib1, Trib2, Trib3, Trim10, Trim11, Trim13, Trim14, Trim15, Trim17, Trim2, Trim21, Trim23, Trim24, Trim25, Trim26, Trim27, Trim28, Trim3, Trim32, Trim34a, Trim35,
Trim36, Trim37, Trim39, Trim41, Trim42, Trim44, Trim46, Trim47, Trim56, Trim59, Trim6, Trim60, Trim66, Trim67, Trim68, Trim69, Trim7, Trim8, Trio, Triobp, Trip10, Trip11, Trip12, Trip13, Trip4,
Trip6, Triqk, Trir, Trit1, Trmo, Trmt1, Trmt10a, Trmt10b, Trmt10c, Trmt11, Trmt112, Trmt13, Trmt1l, Trmt2a, Trmt2b, Trmt44, Trmt5, Trmt6, Trmt61a, Trmt9b, Trmu, Trnau1ap, Trnp1, Trnt1, Troap,
Trp53, Trp53bp1, Trp53bp2, Trp53i11, Trp53i13, Trp53inp1, Trp53inp2, Trp53rka, Trp53rkb, Trp73, Trpa1, Trpc1, Trpc2, Trpc3, Trpc4, Trpc4ap, Trpc6, Trpm1, Trpm2, Trpm3, Trpm4, Trpm5, Trpm7, Trpm8, Trps1,
Trpt1, Trpv1, Trpv2, Trpv4, Trrap, Trub1, Trub2, Tsacc, Tsc1, Tsc2, Tsc22d1, Tsc22d2, Tsc22d3, Tsc22d4, Tsen15, Tsen2, Tsen34, Tsen54, Tsfm, Tsg101, Tsga10, Tshr, Tshz1, Tshz2, Tsku,
Tsn, Tsnax, Tsnaxip1, Tspan1, Tspan10, Tspan11, Tspan12, Tspan13, Tspan14, Tspan15, Tspan18, Tspan2, Tspan3, Tspan31, Tspan33, Tspan4, Tspan5, Tspan6, Tspan9, Tspear, Tspo, Tspoap1, Tspyl1, Tspyl2, Tspyl4,
Tspyl5, Tsr1, Tsr2, Tsr3, Tssc4, Tssk6, Tst, Tstd1, Tstd2, Tstd3, Ttbk2, Ttc1, Ttc13, Ttc14, Ttc16, Ttc17, Ttc19, Ttc21a, Ttc21b, Ttc23, Ttc23l, Ttc24, Ttc27, Ttc28, Ttc29,
Ttc3, Ttc32, Ttc33, Ttc34, Ttc36, Ttc38, Ttc39a, Ttc39b, Ttc39c, Ttc39d, Ttc4, Ttc41, Ttc5, Ttc6, Ttc7, Ttc8, Ttc9, Ttc9b, Ttc9c, Ttf1, Ttf2, Tti1, Tti2, Ttk, Ttll1,
Ttll10, Ttll11, Ttll12, Ttll13, Ttll3, Ttll4, Ttll5, Ttll6, Ttll7, Ttll8, Ttll9, Ttn, Ttpa, Ttpal, Ttyh1, Ttyh2, Ttyh3, Tub, Tuba1a, Tuba1b, Tuba1c, Tuba4a, Tuba8, Tubb2a, Tubb2b,
Tubb4b, Tubb5, Tubb6, Tubd1, Tube1, Tubg1, Tubg2, Tubgcp2, Tubgcp3, Tubgcp4, Tubgcp5, Tubgcp6, Tufm, Tuft1, Tulp1, Tulp2, Tulp3, Tulp4, Tunar, Tusc2, Tusc3, Tut1, Tut4, Tut7, Tvp23a,
Tvp23b, Twf1, Twf2, Twnk, Twsg1, Txlna, Txlnb, Txlng, Txn1, Txn2, Txndc11, Txndc12, Txndc15, Txndc16, Txndc17, Txndc5, Txndc8, Txndc9, Txnip, Txnl1, Txnl4a, Txnl4b, Txnrd1, Txnrd2, Txnrd3,
Tymp, Tyms, Tyro3, Tysnd1, Tyw1, Tyw2, Tyw3, Tyw5, Tzmp1, U2af1, U2af1l4, U2af2, U2surp, U90926, Uaca, Uap1, Uap1l1, Uba1, Uba2, Uba3, Uba5, Uba52, Uba6, Uba7, Ubac1,
Ubac2, Ubald1, Ubald2, Ubap1, Ubap2, Ubap2l, Ubash3b, Ubb, Ubc, Ube2a, Ube2b, Ube2c, Ube2d1, Ube2d2a, Ube2d2b, Ube2d3, Ube2e1, Ube2e2, Ube2e3, Ube2f, Ube2fb, Ube2g1, Ube2g2, Ube2h, Ube2i,
Ube2j1, Ube2j2, Ube2k, Ube2l3, Ube2l6, Ube2m, Ube2n, Ube2o, Ube2q1, Ube2q2, Ube2ql1, Ube2r2, Ube2s, Ube2t, Ube2u, Ube2v1, Ube2v2, Ube2w, Ube2z, Ube3a, Ube3b, Ube3c, Ube3d, Ube4a, Ube4b,
Ubfd1, Ubiad1, Ubl3, Ubl4a, Ubl5, Ubl7, Ublcp1, Ubn1, Ubn2, Ubox5, Ubp1, Ubqln1, Ubqln2, Ubqln4, Ubqln5, Ubr1, Ubr2, Ubr3, Ubr4, Ubr5, Ubr7, Ubtd1, Ubtd2, Ubxn1, Ubxn10,
Ubxn11, Ubxn2a, Ubxn2b, Ubxn4, Ubxn6, Ubxn8, Uchl1, Uchl3, Uchl4, Uchl5, Uck1, Uckl1, Ucma, Ucp2, Uevld, Ufd1, Ufl1, Ufm1, Ufsp1, Ufsp2, Ugcg, Ugdh, Uggt1, Uggt2, Ugp2,
Ugt1a1, Ugt1a6a, Ugt1a9, Ugt2b35, Ugt2b36, Ugt3a1, Ugt8a, Uhmk1, Uhrf1, Uhrf2, Uimc1, Ulbp1, Ulk1, Ulk2, Ulk3, Ulk4, Umad1, Umps, Unc119, Unc119b, Unc13a, Unc13b, Unc13c, Unc13d, Unc45a,
Unc50, Unc5a, Unc5b, Unc5c, Unc5cl, Unc5d, Unc79, Unc80, Unc93b1, Ung, Unk, Unkl, Uox, Upb1, Upf1, Upf2, Upf3a, Upf3b, Upk3bl, Upp1, Upp2, Uqcc1, Uqcc2, Uqcc3, Uqcc4,
Uqcc5, Uqcc6, Uqcr10, Uqcrb, Uqcrc1, Uqcrc2, Uqcrfs1, Uqcrh, Uqcrq, Urb1, Urb2, Urgcp, Urm1, Urod, Uros, Usb1, Use1, Usf1, Usf2, Usf3, Ush1c, Ush1g, Ush2a, Uso1, Usp1,
Usp10, Usp11, Usp12, Usp13, Usp14, Usp15, Usp16, Usp18, Usp19, Usp2, Usp20, Usp21, Usp22, Usp24, Usp25, Usp27x, Usp28, Usp29, Usp3, Usp30, Usp31, Usp32, Usp33, Usp34, Usp35,
Usp36, Usp37, Usp38, Usp39, Usp4, Usp40, Usp42, Usp43, Usp45, Usp46, Usp47, Usp48, Usp49, Usp5, Usp50, Usp53, Usp6nl, Usp8, Usp9x, Uspl1, Ust, Utp11, Utp14a, Utp14b, Utp15,
Utp20, Utp23, Utp25, Utp3, Utp4, Utp6, Uty, Uvrag, Uvssa, Uxs1, Uxt, Vac14, Vamp1, Vamp2, Vamp3, Vamp4, Vamp8, Vangl1, Vangl2, Vapa, Vapb, Vars1, Vars2, Vash1, Vash2,
Vasn, Vasp, Vat1, Vat1l, Vav2, Vbp1, Vcan, Vcf2, Vcl, Vcp, Vcpip1, Vcpkmt, Vdac1, Vdac2, Vdac3, Vdr, Vegfa, Vegfb, Vegfc, Vezf1, Vezt, Vgf, Vgll2, Vgll3, Vgll4,
Vhl, Vil1, Vim, Vip, Vipas39, Vipr1, Virma, Vkorc1, Vkorc1l1, Vldlr, Vma12, Vma21, Vma22, Vmac, Vmn1r19, Vmn1r201, Vmn1r213, Vmn1r28, Vmn1r4, Vmn1r6, Vmn2r22, Vmp1, Vopp1, Vpreb1a, Vpreb3,
Vps11, Vps13a, Vps13b, Vps13c, Vps13d, Vps16, Vps18, Vps25, Vps26a, Vps26b, Vps26c, Vps28, Vps29, Vps33a, Vps33b, Vps35, Vps35l, Vps36, Vps37a, Vps37b, Vps37c, Vps37d, Vps39, Vps41, Vps45,
Vps4a, Vps4b, Vps50, Vps51, Vps52, Vps53, Vps54, Vps72, Vps8, Vps9d1, Vrk1, Vrk2, Vrk3, Vrtn, Vsig10, Vsnl1, Vstm2a, Vstm2b, Vstm2l, Vstm4, Vta1, Vti1a, Vti1b, Vtn, Vwa1,
Vwa2, Vwa3a, Vwa3b, Vwa5a, Vwa5b1, Vwa5b2, Vwa8, Vwc2, Vwc2l, Vwde, Vwf, Vxn, Wac, Wapl, Wars1, Wars2, Wasf1, Wasf2, Wasf3, Washc1, Washc2, Washc3, Washc4, Washc5, Wasl,
Wbp1, Wbp11, Wbp1l, Wbp2, Wbp4, Wdcp, Wdfy1, Wdfy2, Wdfy3, Wdfy4, Wdhd1, Wdpcp, Wdr1, Wdr11, Wdr12, Wdr13, Wdr17, Wdr18, Wdr19, Wdr24, Wdr25, Wdr26, Wdr3, Wdr31, Wdr33,
Wdr35, Wdr36, Wdr37, Wdr38, Wdr4, Wdr41, Wdr43, Wdr44, Wdr45, Wdr45b, Wdr46, Wdr47, Wdr48, Wdr49, Wdr5, Wdr53, Wdr54, Wdr55, Wdr59, Wdr5b, Wdr6, Wdr62, Wdr64, Wdr7, Wdr70,
Wdr73, Wdr74, Wdr75, Wdr76, Wdr77, Wdr81, Wdr82, Wdr83, Wdr83os, Wdr86, Wdr89, Wdr90, Wdr91, Wdr93, Wdr95, Wdsub1, Wdtc1, Wee1, Wee2, Wfdc1, Wfdc12, Wfdc16, Wfdc3, Wfdc9, Wfikkn1,
Wfs1, Whamm, Whr1, Whrn, Wif1, Wipf1, Wipf2, Wipf3, Wipi1, Wipi2, Wiz, Wls, Wnk1, Wnk2, Wnk3, Wnt1, Wnt10b, Wnt11, Wnt16, Wnt2b, Wnt4, Wnt5a, Wnt5b, Wnt7a, Wnt7b,
Wnt8a, Wnt9b, Wrap53, Wrap73, Wrn, Wrnip1, Wsb1, Wsb2, Wscd1, Wscd2, Wtap, Wtip, Wwc1, Wwox, Wwp1, Wwp2, Wwtr1, Xab2, Xaf1, Xbp1, Xiap, Xkr4, Xkr5, Xkr6, Xkr8,
Xkrx, Xlr3a, Xndc1, Xntrpc, Xpa, Xpc, Xpnpep1, Xpnpep3, Xpo1, Xpo4, Xpo5, Xpo6, Xpo7, Xpot, Xpr1, Xrcc1, Xrcc2, Xrcc3, Xrcc4, Xrcc5, Xrcc6, Xrn1, Xrn2, Xrra1, Xtbd1,
Xxylt1, Xylt2, Yae1d1, Yaf2, Yap1, Yars1, Yars2, Ybey, Ybx1, Ybx2, Ybx3, Ydjc, Yeats2, Yeats4, Yes1, Yif1a, Yif1b, Yipf1, Yipf2, Yipf3, Yipf4, Yipf5, Yipf6, Yjefn3, Yju2,
Yju2b, Ykt6, Ylpm1, Yme1l1, Yod1, Ypel1, Ypel2, Ypel3, Ypel4, Ypel5, Yrdc, Ythdc1, Ythdc2, Ythdf1, Ythdf2, Ythdf3, Ywhab, Ywhae, Ywhag, Ywhah, Ywhaq, Ywhaz, Yy1, Yy2, Zap70,
Zar1, Zbbx, Zbed3, Zbed4, Zbed6, Zbp1, Zbtb1, Zbtb10, Zbtb11, Zbtb12, Zbtb14, Zbtb16, Zbtb17, Zbtb18, Zbtb2, Zbtb20, Zbtb21, Zbtb22, Zbtb24, Zbtb25, Zbtb26, Zbtb3, Zbtb32, Zbtb33, Zbtb34,
Zbtb35, Zbtb37, Zbtb38, Zbtb39, Zbtb4, Zbtb40, Zbtb41, Zbtb43, Zbtb44, Zbtb45, Zbtb46, Zbtb47, Zbtb48, Zbtb49, Zbtb5, Zbtb6, Zbtb7a, Zbtb7b, Zbtb7c, Zbtb8a, Zbtb8b, Zbtb8os, Zbtb9, Zc2hc1a, Zc2hc1b,
Zc2hc1c, Zc3h10, Zc3h11a, Zc3h12a, Zc3h12b, Zc3h12c, Zc3h13, Zc3h14, Zc3h15, Zc3h18, Zc3h3, Zc3h4, Zc3h6, Zc3h7a, Zc3h8, Zc3hav1, Zc3hc1, Zc4h2, Zcchc10, Zcchc12, Zcchc14, Zcchc17, Zcchc18, Zcchc2, Zcchc24,
Zcchc3, Zcchc4, Zcchc7, Zcchc8, Zcchc9, Zcrb1, Zcwpw1, Zdbf2, Zdhhc12, Zdhhc13, Zdhhc14, Zdhhc15, Zdhhc16, Zdhhc17, Zdhhc18, Zdhhc19, Zdhhc2, Zdhhc20, Zdhhc21, Zdhhc22, Zdhhc23, Zdhhc24, Zdhhc3, Zdhhc4, Zdhhc5,
Zdhhc6, Zdhhc7, Zdhhc8, Zdhhc9, Zeb1, Zeb2, Zer1, Zfand1, Zfand2a, Zfand2b, Zfand3, Zfand4, Zfand5, Zfand6, Zfas1, Zfat, Zfc3h1, Zfhx2, Zfhx4, Zfp1, Zfp1003, Zfp1007, Zfp101, Zfp105, Zfp106,
Zfp109, Zfp11, Zfp110, Zfp111, Zfp112, Zfp113, Zfp114, Zfp119a, Zfp119b, Zfp12, Zfp120, Zfp128, Zfp13, Zfp14, Zfp141, Zfp142, Zfp143, Zfp146, Zfp148, Zfp157, Zfp160, Zfp169, Zfp174, Zfp180, Zfp184,
Zfp185, Zfp189, Zfp2, Zfp202, Zfp207, Zfp212, Zfp213, Zfp217, Zfp219, Zfp229, Zfp235, Zfp236, Zfp239, Zfp24, Zfp248, Zfp26, Zfp260, Zfp263, Zfp266, Zfp267, Zfp27, Zfp273, Zfp276, Zfp277, Zfp28,
Zfp280b, Zfp280c, Zfp280d, Zfp281, Zfp282, Zfp286, Zfp287, Zfp292, Zfp3, Zfp30, Zfp300, Zfp316, Zfp318, Zfp319, Zfp322a, Zfp324, Zfp326, Zfp334, Zfp335, Zfp341, Zfp346, Zfp35, Zfp354a, Zfp354b, Zfp354c,
Zfp36, Zfp362, Zfp365, Zfp367, Zfp369, Zfp36l2, Zfp37, Zfp382, Zfp383, Zfp384, Zfp385a, Zfp385b, Zfp385c, Zfp386, Zfp39, Zfp395, Zfp397, Zfp398, Zfp40, Zfp407, Zfp408, Zfp41, Zfp414, Zfp418, Zfp420,
Zfp422, Zfp423, Zfp426, Zfp428, Zfp429, Zfp438, Zfp444, Zfp445, Zfp446, Zfp449, Zfp451, Zfp454, Zfp455, Zfp457, Zfp458, Zfp459, Zfp46, Zfp462, Zfp467, Zfp472, Zfp473, Zfp474, Zfp493, Zfp503, Zfp507,
Zfp51, Zfp511, Zfp512, Zfp512b, Zfp513, Zfp516, Zfp518a, Zfp518b, Zfp521, Zfp523, Zfp524, Zfp526, Zfp532, Zfp536, Zfp54, Zfp551, Zfp553, Zfp558, Zfp560, Zfp563, Zfp566, Zfp568, Zfp57, Zfp574, Zfp579,
Zfp58, Zfp580, Zfp583, Zfp592, Zfp593, Zfp595, Zfp597, Zfp598, Zfp599, Zfp60, Zfp605, Zfp606, Zfp607b, Zfp608, Zfp609, Zfp61, Zfp612, Zfp617, Zfp618, Zfp619, Zfp62, Zfp622, Zfp623, Zfp629, Zfp637,
Zfp638, Zfp639, Zfp64, Zfp641, Zfp644, Zfp646, Zfp65, Zfp652, Zfp653, Zfp655, Zfp658, Zfp661, Zfp663, Zfp664, Zfp667, Zfp668, Zfp672, Zfp677, Zfp68, Zfp687, Zfp688, Zfp689, Zfp69, Zfp691, Zfp692,
Zfp696, Zfp697, Zfp7, Zfp703, Zfp704, Zfp706, Zfp707, Zfp708, Zfp709, Zfp710, Zfp711, Zfp712, Zfp715, Zfp719, Zfp729a, Zfp729b, Zfp735, Zfp738, Zfp74, Zfp740, Zfp746, Zfp747, Zfp747l1, Zfp748, Zfp750,
Zfp758, Zfp759, Zfp760, Zfp763, Zfp764, Zfp764l1, Zfp768, Zfp770, Zfp771, Zfp773, Zfp777, Zfp784, Zfp786, Zfp787, Zfp788, Zfp790, Zfp791, Zfp799, Zfp800, Zfp804b, Zfp808, Zfp809, Zfp81, Zfp810, Zfp819,
Zfp82, Zfp820, Zfp821, Zfp825, Zfp827, Zfp830, Zfp839, Zfp84, Zfp846, Zfp85, Zfp850, Zfp853, Zfp865, Zfp866, Zfp867, Zfp868, Zfp87, Zfp871, Zfp872, Zfp874a, Zfp874b, Zfp879, Zfp882, Zfp9, Zfp90,
Zfp91, Zfp92, Zfp93, Zfp932, Zfp933, Zfp935, Zfp938, Zfp94, Zfp940, Zfp941, Zfp942, Zfp943, Zfp944, Zfp945, Zfp946, Zfp947, Zfp948, Zfp949, Zfp950, Zfp951, Zfp953, Zfp954, Zfp956, Zfp957, Zfp958,
Zfp959, Zfp960, Zfp961, Zfp971, Zfp972, Zfp974, Zfp975, Zfp976, Zfp994, Zfp995, Zfpl1, Zfpm1, Zfpm2, Zfr, Zfr2, Zfyve1, Zfyve16, Zfyve19, Zfyve21, Zfyve26, Zfyve27, Zfyve28, Zfyve9, Zgpat, Zgrf1,
Zhx1, Zhx2, Zhx3, Zic3, Zic4, Zik1, Zim1, Zkscan1, Zkscan14, Zkscan16, Zkscan17, Zkscan2, Zkscan3, Zkscan4, Zkscan5, Zkscan6, Zkscan8, Zmat1, Zmat2, Zmat3, Zmat4, Zmat5, Zmiz1, Zmiz2, Zmpste24,
Zmym1, Zmym2, Zmym3, Zmym4, Zmym6, Zmynd10, Zmynd11, Zmynd12, Zmynd15, Zmynd19, Zmynd8, Znfx1, Zng1, Znhit1, Znhit2, Znhit3, Znhit6, Znrd2, Znrf1, Znrf2, Znrf3, Zpbp2, Zpld2, Zpr1, Zranb1,
Zranb2, Zranb3, Zrsr2, Zrsr2-ps1, Zscan12, Zscan2, Zscan20, Zscan21, Zscan22, Zscan25, Zscan26, Zscan29, Zscan4d, Zswim1, Zswim2, Zswim3, Zswim4, Zswim5, Zswim6, Zswim7, Zswim8, Zswim9, Zup1, Zw10, Zwilch,
Zwint, Zxdc, Zyg11b, Zyx, Zzef1, Zzz3
